Organism: Xenopus tropicalis
Source: Alliance of Genome Resources disease annotations
Evidence codes: IEA electronic annotation

Associated genes (1):
- rtn2 (reticulon 2): implicated via orthology, IEA based on RTN2 (Hsa)

Further genes annotated to more specific terms (8):
plekhg5, dnajb2, ighmbp2, sigmar1, reep1, vwa1, sord, coq7

Disease: autosomal recessive distal hereditary motor neuronopathy
A spinal muscular atrophy that has material basis in autosomal recessive inheritance.
Identifier: DOID:0111197
Synonyms: autosomal recessive distal spinal muscular atrophy
Parent terms: is a autosomal recessive disease; is a spinal muscular atrophy
Child terms with annotated genes: autosomal recessive distal hereditary motor neuronopathy 6 (1); autosomal recessive distal hereditary motor neuronopathy 7 (1); autosomal recessive distal hereditary motor neuronopathy 8 (1); autosomal recessive distal hereditary motor neuronopathy 9 (1); autosomal recessive distal hereditary motor neuronopathy 1 (1); autosomal recessive distal hereditary motor neuronopathy 2 (1); autosomal recessive distal hereditary motor neuronopathy 4 (1); autosomal recessive distal hereditary motor neuronopathy 5 (1)
